# C11orf57

Organism: Homo sapiens
Source: miEAA, NPInter mature

microRNAs (49):
hsa-miR-216a-3p hsa-miR-632 hsa-miR-19b-1-5p hsa-miR-1236-3p hsa-miR-19a-3p hsa-miR-144-3p hsa-miR-4282 hsa-miR-513c-5p hsa-miR-32-3p hsa-miR-203a-3p hsa-miR-205-3p hsa-miR-615-3p hsa-miR-3127-5p hsa-miR-759 hsa-miR-214-3p hsa-miR-204-5p hsa-miR-92b-3p hsa-miR-548p hsa-miR-1208 hsa-miR-7-2-3p hsa-miR-367-3p hsa-miR-450b-3p hsa-miR-2054 hsa-miR-499a-3p hsa-miR-186-3p
hsa-miR-363-3p hsa-miR-10a-3p hsa-miR-302f hsa-miR-211-5p hsa-miR-654-3p hsa-miR-527 hsa-miR-130b-3p hsa-miR-25-3p hsa-miR-1266-5p hsa-miR-92a-1-5p hsa-miR-583 hsa-miR-495-3p hsa-miR-425-3p hsa-miR-216b-5p hsa-miR-339-3p hsa-miR-518a-3p hsa-miR-618 hsa-miR-1276 hsa-miR-5688 hsa-miR-4288 hsa-miR-10b-3p hsa-miR-607 hsa-miR-4311 hsa-miR-1231
